Golgi vesicle fusion to target membrane
Saccharomyces cerevisiae S288C, Gene Ontology annotations

The joining of the lipid bilayer membrane around a Golgi transport vesicle to the target lipid bilayer membrane.

Identifier: GO:0048210
Synonyms: Golgi-derived vesicle fusion to target membrane
Parent terms: is a vesicle fusion; part of Golgi vesicle transport
Aspect: biological process
Evidence codes: IMP mutant phenotype; NAS non-traceable author statement

Genes annotated directly (12):
- PEP12 (SNAP receptor PEP12): involved in, NAS PMID:12453154
- SEC9 (Sec9p): involved in, NAS PMID:7954793
- SNC1 (SNAP receptor SNC1): involved in, NAS PMID:10924463; NAS PMID:12453154; NAS PMID:7954793
- SNC2 (SNAP receptor SNC2): involved in, NAS PMID:10924463; NAS PMID:12453154; NAS PMID:7954793
- SPO20 (Spo20p): involved in, NAS PMID:10924463
- SSO1 (syntaxin): involved in, NAS PMID:10924463; NAS PMID:7954793
- SSO2 (syntaxin): involved in, NAS PMID:7954793
- SYN8 (syntaxin): involved in, NAS PMID:12453154
- TLG1 (Tlg1p): involved in, NAS PMID:12453154
- VPS45 (Vps45p): involved in, IMP PMID:9650782
- VTI1 (v-SNARE protein VTI1): involved in, NAS PMID:12453154
- YKT6 (palmitoyltransferase YKT6): involved in, NAS PMID:12453154

Complexes and other annotated entities (12):
- Vesicular SNARE complex SSO1-SEC9-SNC2: involved in, NAS PMID:7954793
- Endosomal SNARE complex PEP12-VTI1-TLG1-YKT6: involved in, NAS PMID:12453154
- Vesicular SNARE complex SSO2-SEC9-SNC1: involved in, NAS PMID:7954793
- Endosomal SNARE complex PEP12-VTI1-TLG1-SNC2: involved in, NAS PMID:12453154
- Vesicular SNARE complex SSO1-SEC9-SNC1: involved in, NAS PMID:7954793
- Vesicular SNARE complex SSO1-SPO20-SNC2: involved in, NAS PMID:10924463
- Endosomal SNARE complex PEP12-VTI1-SYN8-YKT6: involved in, NAS PMID:12453154
- Vesicular SNARE complex SSO1-SPO20-SNC1: involved in, NAS PMID:10924463
- Endosomal SNARE complex PEP12-VTI1-SYN8-SNC2: involved in, NAS PMID:12453154
- Endosomal SNARE complex PEP12-VTI1-TLG1-SNC1: involved in, NAS PMID:12453154
- Vesicular SNARE complex SSO2-SEC9-SNC2: involved in, NAS PMID:7954793
- Endosomal SNARE complex PEP12-VTI1-SYN8-SNC1: involved in, NAS PMID:12453154
